GO term: viral budding via host ESCRT complex
Species: Sus scrofa
Database: Gene Ontology annotations
Description: Viral budding which uses a host ESCRT protein complex, or complexes, to mediate the budding process.
Identifier: GO:0039702
Parent terms: is a viral budding
Aspect: biological process
Evidence codes: IEA electronic annotation

Genes annotated directly: involved in, IEA (9):
CHMP1A CHMP2A CHMP2B CHMP4A CHMP5 CHMP6 VPS37B VPS4A VPS4B
